GO term: L-serine metabolic process
Species: Canis lupus familiaris
Database: Gene Ontology annotations
Description: The chemical reactions and pathways involving L-serine, the L-enantiomer of serine, i.e. (2S)-2-amino-3-hydroxypropanoic acid.
Identifier: GO:0006563
Synonyms: L-serine metabolism
Parent terms: is a proteinogenic amino acid metabolic process
Child terms with annotated genes: L-serine biosynthetic process (4); L-serine catabolic process (4)
Aspect: biological process
Evidence codes: IEA electronic annotation

Genes annotated directly (3):
- CBS (cystathionine beta-synthase): involved in, IEA
- SGSM2 (small G protein signaling modulator 2): involved in, IEA
- SHMT2 (serine hydroxymethyltransferase 2): involved in, IEA

Further genes annotated to more specific terms (7):
- PSPH (phosphoserine phosphatase)
- AGXT (alanine--glyoxylate and serine--pyruvate aminotransferase)
- SDSL (serine dehydratase like)
- LOC119863969 (D-3-phosphoglycerate dehydrogenase)
- PSAT1 (phosphoserine aminotransferase 1)
- SDS (serine dehydratase)
- LOC119863976 (D-3-phosphoglycerate dehydrogenase)
